Gene set: TG(20:0/20:5(5Z,8Z,11Z,14Z,17Z)/22:6(4Z,7Z,10Z,13Z,16Z,19Z))
Species: Homo sapiens
Database: Harmonizome dataset HMDB Metabolites of Enzymes
Link: http://www.hmdb.ca/metabolites/HMDB46177
Set type: metabolite
Association: protein-metabolite associations by manual literature curation
Measurement: association by literature curation

Genes (34):
CPT1A CD36 LPL DGAT2 P4HB APOE APOA5 CES1 CETP PNPLA4 MOGAT2 PNLIPRP1 PNPLA3 APOA4 LIPA CEL CPT2 PNLIP MOGAT3 APOC3 CPT1B MOGAT1 SLC27A1 APOB PLB1
PNLIPRP2 LIPF MGLL LIPC APOA1 MTTP LIPE LIPG DGAT1
